Set: BL754 (CSNK2A1)
Species: Homo sapiens
Database: Harmonizome dataset NURSA Protein Complexes
Set type: protein complex
Association: protein-protein complex associations by identification of protein in complex recovered using IP-MS
Measurement: protein complex by immuno-precipitation followed by mass spectrometry

Genes (239):
ABCC6, ACTB, ACTC1, ACTL6A, ACTR5, ACTR6, ARHGEF18, ARID2, ARK2N, ASCC3, BAIAP2L1, CCAR2, CCNK, CCT3, CCT4, CCT6A, CCT8, CD2BP2, CDC5L, CDK11A, CHD4, CHKA, CHTF18, CLTA, CLTC,
CMAS, COPZ1, CSNK2A1, CSNK2A2, CSNK2B, CTTNBP2NL, CWC25, DAB2, DAG1, DCAF7, DCD, DDX17, DDX23, DDX39A, DDX41, DDX46, DDX5, DEK, DIAPH1, DIS3, DKC1, DMAP1, DNAJC10, DNM2, DUSP26,
EBNA1BP2, EEF1A1, EEF1A2, EEF1E1, EFTUD2, EIF2B4, EIF3J, EIF4A1, EIF4A2, EIF4A3, ELAVL1, ERH, EXOSC4, FBRS, FBRSL1, FGFR3, FHL3, FIG4, FIP1L1, FOXK1, GABPA, GID8, GOLM1, GTF2H2B, GTF2I,
GTF3C4, H1-3, H2AC8, H2BC10, H4C16, HCFC1, HDAC1, HIRIP3, HMG20B, HNRNPK, HNRNPM, HNRNPU, HNRNPUL1, HP1BP3, HSP90AA1, HSP90AB1, HSPA1B, HSPA1L, HSPA5, HSPA6, HSPA8, HSPB1, IGFBP3, ING2, IPO8,
ISY1, JUNB, KPNB1, LMNA, LUC7L, LUC7L2, LUC7L3, MAPK8IP3, MATR3, MLH1, MOB4, MSANTD2, MSH2, MSH6, MTA2, MUC16, NACC1, NDRG1, NFIB, NFRKB, NIBAN2, NIFK, NMNAT1, NOLC1, NONO,
NOP10, NOP56, NOP58, NSUN2, NUCLEOLIN, NUDT21, NUP107, PAXIP1, PBRM1, PCBP1, PCBP2, PCGF5, PDGFRL, PDXDC1, PFKM, PFKP, POLD1, POLR1C, POLR1E, POLR2B, PPP1CB, PRDM10, PRDX1, PRPF19, PRPF31,
PRPF40A, PTBP1, PTMA, PUF60, QKI, RAD50, RALY, RAN, RBBP5, RBM14, RBM39, RFC2, RFC3, RFC4, RFC5, RING1, RNF2, RNH1, RPA1, RPL10A, RPL11, RPL13, RPL18, RPL22, RPL24,
RPL28, RPL35, RPLP0, RPRD2, RPS11, RPS16, RPS17, RPS3A, RPS8, RTN4, RUVBL1, RUVBL2, SAR1B, SART1, SF3B1, SFPQ, SMARCA1, SMARCA4, SMARCA5, SMARCC2, SMC3, SNRNP40, SNRPD3, SNRPE, SNRPF,
SPAG9, SRP14, SRRM1, SRRM2, STK25, STRIP1, STRIP2, STRN, STRN3, STRN4, SYMPK, TAF10, TAF12, TAF4, TAF6, TAF9, TARDBP, TCOF1, TOP1, TOP1MT, TOP2A, TOP2B, TRIP13, TSPYL2, TUBA1B,
TUBA3E, TUBB, TUBB4B, TXLNG, U2AF1, USP39, VAC14, VPS72, WAPL, WDR5, WDR59, YEATS4, ZMYND8, ZNF687
